ZNF419 (zinc finger protein 419)
Homo sapiens, ChEA3 tissue library, retina

Content: genes co-expressed with the factor in samples of this tissue

Co-expressed genes (300):
ZNF334, ZNF224, DZANK1, ZNF234, LY6G5B, FAM227A, ZNF382, ZNF529, ZNF766, ZNF793, GSDMB, ZNF431, LINC02210, ARL10, ZNF542P, ZNF285, ARMCX4, L3MBTL1, ZNF548, ZNF8, ZNF286B, ZNF826P, ZNF814, ZNF493, ZNF599,
HEMK2, ZNF83, SEPTIN7P2, ZNF226, TM2D3, ZNF840P, ZNF546, ZNF583, PAK1, KRABD5, CARD8, ZNF585A, ZNF225, ZNF549, ZNF765, ZNF649, ZNF100, ZNF430, HEMK1, ZNF558, AC024560.3, ANKDD1A, ZNF527, GSTM2, ZNF383,
CEP43, ZNF439, ZSCAN30, POLR1HASP, ZNF663P, EFHC1, HMGN5, ZNF567, CTD-2554C21.2, RPP14, ZNF530, ZNF445, ZDHHC15, NPIPA1, ZNF813, ZNF70, ZC3H8, ZNF347, DRC8, ZNF333, FSD2, ZNF614, FIRRM, ZNF506, ZNF726,
SETD4, RSPRY1, THUMPD1, MTND5P1, ZNF343, IFT20, TPM3P9, USP33, GPR137C, ZNF85, CRYZL1, GATAD1, NDUFAF5, FBXL20, ZNF675, ZNF480, GOLGA8J, ODF2L, TPTEP1, ZNF773, NBPF1, CRIPAK, ARPIN, PKNOX1, ZKSCAN3,
HERC2P9, KLF8, CEP63, RPL23AP82, ZNF630, ZNF19, CACNA1A, FGF13, ADCY10P1, AR, CFAP70, ALG9, ZNF677, CHRNA7, PPHLN1, ANKFN1, AP000347.2, TVP23A, GANC, ZNF37BP, ZNF788P, ZNF519, ERI1, ZNF587, CIBAR2,
CERS5, PTGES3L, OSGEP, FAR2P1, S100PBP, RPAIN, ZNF571, ZBTB8B, C12orf76, ZBTB8A, LINS1, MITD1, ZNF471, PLCXD1, CES4A, HINFP, ORC4, ZNF562, GRIN2B, ZNF429, ANGPT4, STARD9, EIF4ENIF1, TCEANC2, JAM2,
ZNHIT3, LRRC28, PDE1B, SLC25A40, CMC2, ZNF426, TERF1, CLEC2D, MRNIP, DTWD1, EPB41L4A, ZNF28, CCDC90B, ALG13, NFX1, PAAF1, GOLGA2P5, DPF2, USP41P, INTU, CCDC144BP, ZNF155, VCF2, CCDC144NL, KATNAL2,
ZNF605, RP11-504P24.3, HYPK, DUSP11, DACT3, RP11-111M22.2, VTCN1, KCNK10, MOSPD2, ZNF891, PDE11A, DUSP18, GPALPP1, SLC25A53, RPS6KA5, CRYBB2P1, GFOD2, ZNF557, RNF115, FAM221A, CSPG4P12, FAM47E, MPHOSPH8, TTLL9, DPY19L3,
ZNF114, THAP6, PLCXD3, ZNF154, ACADSB, ZNF585B, RYR3, RP11-1217F2.17, SEC61A2, PGBD2, RBM28, INO80C, KPNA5, CCDC30, ELMOD3, ZNF785, LIMS3, MUC3A, C15orf40, ANKRD26P1, NBPF9, ZSCAN5A, TMEM182, CTD-2311M21.2, C3orf62,
CYB5R4, ZNF665, ZNF667, SHISA9, HHLA2, TOGARAM2, ZNF674, SCIMP, ASH2L, FBXL2, MAB21L3, TUBGCP4, CYB5R5, ZNF182, TPTE2P6, APOL4, ZNF613, EP400P1, SRD5A1, CATSPERG, MTND5P32, C2orf92, RP11-231C14.4, ATXN3, DET1,
ICE2, ZNF284, ZCCHC8, AKR1B15, FSIP2, LLNLF-187D8.1, GK5, CCDC169, GABRP, MTND6P19, HPX, SCGB3A2, HHLA1, UTS2B, PXYLP1, MORC4, SPACA6, ANKRD36BP2, TMEM170A, SFTPB, RIC3, ZNF850, C8orf34, TBCK, ZNF200,
CYSLTR1, ACSS1, OR4A14P, ARHGAP28, RSRP1, HELB, OLA1P3, SLC1A6, PCDHA4, NADSYN1, MYLK3, MTND5P13, HLA-L, MUC17, FCRL5, ZNF486, NCBP3, CTC-281F24.3, CYP4F35P, POTEB, MTCO1P46, BLOC1S6, DDX4, PDE10A, XAF1
